Organism: Homo sapiens
Source: Enrichr library ENCODE Histone Modifications 2015
Set type: genes marked by a histone modification in a cell type, from ChIP-seq
Resource: http://genome.ucsc.edu/ENCODE/downloads.html

Genes (2890):
A2ML1, AAGAB, AASS, AATF, ABAT, ABCA2, ABCA5, ABCA8, ABCA9, ABCB4, ABCG4, ABHD1, ABR, ACAA2, ACAD8, ACADL, ACE, ACE2, ACHE, ACOT12, ACP7, ACR, ACSBG1, ACSL1, ACSL4,
ACSS3, ACTL6B, ACTN4, ACY3, ADAM11, ADAM12, ADAM19, ADAM20P1, ADAM22, ADAMTS1, ADAMTS14, ADAMTS15, ADAMTS2, ADAMTS3, ADAMTS7, ADAMTS8, ADAMTS9, ADAMTS9-AS2, ADAP1, ADAP2, ADARB1, ADARB2, ADCY5, ADD3, ADGRB3,
ADGRE1, ADGRE3, ADGRE4P, ADGRG2, ADGRG7, ADGRL2, ADH1A, ADH1B, ADH7, ADM2, ADO, ADORA2A, ADORA2B, ADRA1A, ADRA2A, ADRA2B, ADRA2C, ADRB3, AFDN, AFDN-DT, AGBL4, AGTR1, AGTR2, AHCYL2, AHSG,
AHSP, AIF1L, AIRE, AK4, AK5, AK9, AKNAD1, ALDH1A3, ALDH1L1, ALG10, ALG11, ALKAL1, ALMS1P1, ALOX15, ALOX5, AMDHD1, AMER3, AMIGO1, AMN, AMPD1, AMZ1, ANK1, ANK2, ANK3, ANKRD18B,
ANKRD27, ANKRD34B, ANKRD34C, ANKRD35, ANKRD44, ANKRD45, ANKRD55, ANKRD63, ANKRD7, ANKS4B, ANO1, ANP32A, ANP32D, ANXA2P1, ANXA6, AP1M2, AP3B2, APBB1, APC2, APCDD1L, APLN, APLP1, APOBEC3A, APOBEC4, APOE,
APOL3, AQP10, AQP3, AR, ARAP2, ARB2BP, ARG2, ARHGAP20, ARHGAP31, ARHGAP33, ARHGAP8, ARHGAP9, ARHGDIB, ARHGDIG, ARHGEF11, ARHGEF12, ARHGEF15, ARHGEF16, ARHGEF33, ARHGEF38, ARHGEF40, ARID3C, ARID5B, ARK2C, ARL8A,
ARMCX1, ARMCX2, ARMCX5, ARMCX6, ARPC5, ARPP19, ARPP21, ARRB1, ARVCF, ARX, ASAP3, ASB10, ASB13, ASGR1, ASIC1, ASIC4, ASPG, ASS1, ASZ1, ATCAY, ATF3, ATL1, ATOH7, ATOH8, ATP13A4,
ATP1A1, ATP1B2, ATP2A3, ATP2C2, ATP4A, ATP6V0A4, ATP6V1C2, ATP7B, ATRNL1, AUTS2, AVP, AWAT1, AXIN2, AZGP1, AZIN2, B3GALT1, B3GAT2, B3GNT4, B4GALNT2, B4GALNT3, B4GALNT4, BAIAP3, BAMBI, BARHL1, BARHL2,
BARX1, BATF3, BCAT1, BCL11B, BCL2L14, BCORP1, BDNF, BEAN1, BEGAIN, BEST2, BET1, BEX1, BEX2, BEX4, BEX5, BFSP2, BGN, BHLHE41, BHMT, BICDL1, BICDL2, BIK, BLMH, BLVRA, BLVRB,
BMI1, BMP4, BMP6, BMPER, BMX, BNC1, BNC2, BNIP5, BPI, BPIFB3, BPNT2, BRINP3, BRSK1, BSN, BSN-DT, BSND, BSPRY, BSX, BTBD1, BTBD3, BTBD7, BTBD9, BTC, BTN1A1, BTNL3,
BTNL8, C10orf67, C10orf88, C11orf96, C12orf42, C12orf56, C16orf89, C17orf75, C19orf73, C19orf81, C1orf159, C1orf87, C1QA, C1QC, C1QL1, C1QTNF1, C1QTNF4, C20orf202, C21orf91, C2CD4A, C2CD4C, C2orf15, C2orf66, C2orf72, C3orf22,
C3orf36, C3orf70, C5orf52, C7, C8B, C8orf33, C8orf34, C9orf50, CA10, CA13, CA14, CA4, CA5B, CA7, CA9, CABP7, CACFD1, CACHD1, CACNA1G, CACNA2D2, CACNB2, CACNB4, CACNG1, CACNG2, CACNG3,
CACNG4, CACNG5, CADM2, CADM4, CADPS2, CALCA, CALHM6, CALML5, CAMK1D, CAMK2B, CAMK2N2, CAMKV, CARMIL3, CASC15, CASKIN1, CASP14, CBFA2T3, CBLIF, CBLN2, CBX2, CBX4, CBX6, CBX7, CCBE1, CCDC136,
CCDC141, CCDC152, CCDC170, CCDC171, CCDC172, CCDC175, CCDC177, CCDC178, CCDC184, CCDC186, CCDC38, CCDC39, CCDC60, CCDC63, CCKAR, CCM2L, CCNG2, CCNI2, CCNP, CCSAP, CCT6B, CD163L1, CD177, CD1B, CD1C,
CD2, CD207, CD24, CD302, CD38, CD3E, CD69, CD70, CD82, CD83, CD96, CDC27, CDC37, CDCP1, CDH10, CDH12, CDH15, CDH16, CDH18, CDH23, CDH3, CDH4, CDH7, CDK5R2, CDKN1C,
CDON, CDR2, CDS1, CDX2, CEBPA, CEMIP, CERKL, CFAP210, CFAP47, CFAP65, CFAP70, CFAP97D1, CFTR, CGN, CGNL1, CGREF1, CGRRF1, CH25H, CHD5, CHD7, CHGA, CHGB, CHIT1, CHN1, CHPF,
CHRD, CHRDL2, CHRM1, CHRM2, CHRNA3, CHRNA4, CHRNA5, CHRNA6, CHRNB2, CHST13, CHST15, CHST6, CHSY1, CHSY3, CHURC1, CHURC1-FNTB, CIB4, CIBAR1P2, CIDEA, CIITA, CIMIP4, CIMIP6, CIROZ, CISH, CITED1,
CKB, CLCA1, CLDN18, CLDN25, CLDN3, CLEC12A, CLEC2L, CLEC4D, CLEC4G, CLEC4GP1, CLEC6A, CLEC7A, CLECL1, CLMN, CLPTM1L, CLRN1, CLRN1-AS1, CLSTN2, CLTCL1, CMA1, CMKLR2, CMTM8, CNBD1, CNDP1, CNFN,
CNGA3, CNGA4, CNGB3, CNKSR2, CNRIP1, CNTFR, CNTN4, CNTN5, COBL, COBLL1, COL13A1, COL1A1, COL23A1, COL24A1, COL26A1, COL27A1, COL4A1, COL4A2, COL4A3, COL4A4, COL5A1, COL5A3, COL9A1, COL9A2, COLEC12,
COMMD5, COMP, COPZ2, CORO2A, COX6B2, COX7A2L, COXFA4L2, CPA2, CPA3, CPA5, CPAMD8, CPEB1, CPLX3, CPNE4, CPNE5, CPNE6, CPQ, CPZ, CR1L, CRABP1, CRABP2, CRACDL, CRB1, CREB3L1, CREG2,
CRH, CRHBP, CRISP2, CRISPLD1, CRISPLD2, CRLF1, CRLF2, CRMA, CRX, CRYBA4, CRYBB2, CRYBG1, CRYGA, CSAG1, CSHL1, CSK, CSMD3, CSPG5, CSRNP3, CSRP2, CST11, CST5, CST7, CSTA, CSTF2T,
CT45A1, CT45A6, CTAGE6, CTDSP2, CTHRC1, CTNNA3, CTNNBL1, CTNND2, CTSG, CTSL3P, CTSV, CTTNBP2NL, CTXN2, CWH43, CXCL12, CXCL16, CXCL17, CXXC4, CXXC5, CYFIP2, CYGB, CYP17A1, CYP1B1, CYP26A1, CYP26B1,
CYP27B1, CYP2C8, CYP2G1P, CYP39A1, CYP4A11, CYP4B1, CYP4F22, CYP4V2, CYP4X1, CYP4Z1, CYP4Z2P, CYP7A1, CYS1, CYSLTR1, CYSLTR2, CYTIP, DACT3, DAGLA, DAPK2, DBNDD2, DBP, DCAF12L2, DCC, DCLK1, DCLK3,
DCN, DCTN2, DDN, DDX25, DDX3Y, DDX52, DEFB104A, DEFB104B, DEFB107A, DEFB107B, DEFB118, DEFB119, DEFB121, DEFB122, DEFB123, DEFB136, DEFB4B, DEGS2, DENND11, DENND2C, DEPDC7, DEPTOR, DERL3, DEUP1, DGAT2,
DGKI, DGKZ, DHCR24, DHCR7, DHDH, DHRS13, DHX9, DIRAS3, DIRC3, DISC1, DKK2, DKK3, DLC1, DLG2, DLG3, DLG5, DLK1, DLL3, DLL4, DLX2, DLX4, DNAAF1, DNAAF11, DNAAF3, DNAH2,
DNAH7, DNAI1, DNAI2, DNAJB8, DNAJC19, DNAJC22, DNAJC5G, DNM1P35, DNMT3A, DNMT3L, DOC2B, DOCK11, DOCK3, DOK1, DOK5, DPF1, DPP4, DPPA3, DPY19L2P2, DPY19L2P4, DPYSL3, DPYSL4, DPYSL5, DRAXIN, DRC5,
DRD3, DSC2, DSCAML1, DSCR10, DSG1, DSP, DSPP, DTNA, DTNB, DUOX2, DUOXA2, DUSP15, DUSP2, DUSP26, DUSP3, DUSP6, DUSP8, DUSP9, DYNAP, EAF2, EBF1, EBF4, EBI3, ECEL1, ECEL1P2,
EDA, EDARADD, EDNRA, EEF2KMT, EFCAB3, EFCC1, EFNB1, EFNB3, EGFEM1P, EGFL6, EGFLAM, EGR1, EGR3, EIF1, EIF4E1B, EIF5AL1, ELAC2, ELAVL3, ELFN1, ELK4, ELMOD2, ELN, ELOA2, ELOVL3, ELOVL7,
EMB, EMCN, EMILIN2, EMILIN3, EML6, EMX1, EMX2, ENDOV, ENHO, ENPP1, ENTPD2, ENTPD7, ENTREP1, EOMES, EPB41L4A, EPB41L4A-AS1, EPB41L4B, EPHA5, EPHA7, EPHA8, EPN3, EPO, EPS8, ERBB4, ERICH1,
ERICH5, ERN1, ERO1B, ESPN, ESX1, ESYT3, ETV4, ETV7, EVA1C, EVX1, EXOC3L2, EXPH5, EZH1, F11R, F2R, F5, FAAH, FAAH2, FABP2, FABP4, FADS6, FAM110B, FAM110C, FAM117A, FAM133A,
FAM138D, FAM149A, FAM162B, FAM171A2, FAM178B, FAM181A-AS1, FAM184B, FAM187B, FAM219A, FAM228A, FAM234B, FAM43A, FAM53A, FAM78A, FAM81A, FAM90A10, FAM99B, FANCE, FANCI, FANK1, FARP1, FASTKD4, FAT3, FATE1, FBLN5,
FBLN7, FBN1, FBN2, FBN3, FBP1, FBP2, FBRSL1, FBXL16, FBXL7, FBXO10, FBXO21, FBXO40, FBXO41, FCAMR, FCGR1A, FCGR1CP, FCGR3A, FER1L6, FEV, FFAR4, FGF1, FGF10, FGF11, FGF19, FGF20,
FGF3, FGFR3, FHL1, FIBCD1, FIG4, FLJ16779, FLJ31662, FLJ35024, FLJ35282, FLJ36000, FLJ44511, FLJ46257, FLT3LG, FLT4, FLVCR2, FMN2, FMO3, FMO9P, FMR1NB, FN1, FNDC4, FNDC5, FNDC8, FNTB, FOLH1,
FOLR2, FOS, FOSB, FOXA3, FOXE3, FOXJ1, FOXO4, FOXP3, FOXQ1, FOXR2, FRAT1, FRG1, FRG1BP, FRG2C, FRMD4B, FRMD5, FRMPD4, FRRS1L, FRY, FRZB, FSCB, FSD2, FST, FSTL1, FSTL5,
FURIN, FUT2BP, FUT9, FXYD1, FXYD3, FXYD5, FXYD7, FZD3, FZD4, G6PC1, GAB1, GAB2, GAB3, GABARAPL1, GABRA2, GABRA3, GABRB1, GABRB2, GABRD, GABRE, GABRR1, GAGE10, GAGE12F, GAGE2C, GAGE2E,
GAGE4, GAGE5, GAGE7, GAL, GAL3ST4, GALNT15, GALNT16, GALNTL5, GALP, GALR1, GALR2, GAREM1, GARIN1B, GARIN6, GAS2, GAS6, GATA1, GATA5, GATM, GBP1P1, GBP6, GBP7, GBX1, GC, GCA,
GCG, GCGR, GCH1, GCKR, GDAP1L1, GDF11, GDF9, GDPD5, GFI1B, GFPT2, GFRA1, GFRA2, GFRA4, GFRAL, GGH, GGTA1P, GH1, GHR, GIMAP2, GIMAP4, GIMAP7, GIMAP8, GINS2, GIPC2, GIPC3,
GIPR, GJB1, GJC3, GK2, GLIPR2, GLIS1, GLOD5, GLRA2, GLRA3, GLRB, GLS2, GLT1D1, GLT8D2, GLUD2, GLYATL1, GLYATL2, GMDS, GMFG, GNG13, GNG4, GNG7, GNG8, GOLGA7B, GP1BB, GPBP1,
GPC5, GPC6, GPM6A, GPR119, GPR148, GPR149, GPR15, GPR150, GPR153, GPR158, GPR161, GPR162, GPR176, GPR55, GPR65, GPR78, GPR83, GPR88, GPRIN1, GPT2, GRAMD2B, GRB10, GREB1L, GREM1, GREM2,
GRHL1, GRHL3, GRIA1, GRIA2, GRIA4, GRID2, GRIK1-AS2, GRIK2, GRIK5, GRIN1, GRIN2C, GRIN3B, GRIP1, GRK3, GRM5, GRM7, GRTP1, GRXCR1, GSC2, GSDMA, GSTA1, GSTM3, GSX2, GUCY1A2, GUCY2D,
GUCY2F, GUSBP5, GXYLT2, GYG2, H1-7, H2AC2P, HABP4, HAO1, HAP1, HAPLN2, HAPLN3, HAPLN4, HAS1, HAUS5, HBA1, HBA2, HBG1, HBM, HBQ1, HBZ, HCG26, HCG4, HCK, HCN1, HCRTR1,
HCST, HDAC5, HDAC9, HDC, HECA, HECW2, HEPACAM, HEPN1, HERC1, HERC3, HERC5, HES2, HES3, HES7, HHATL, HIC1, HID1, HIF3A, HIGD1A, HINT2, HIPK2, HJV, HK2, HLA-DRB5, HLA-DRB6,
HLA-L, HMGB3P1, HMGCLL1, HNRNPCL1, HOMER1, HOMER2, HOPX, HOXB9, HOXC11, HOXC13, HOXC8, HOXD1, HP, HPCA, HPCAL4, HPS3, HPSE, HR, HRC, HRH3, HS3ST1, HS3ST3B1, HS3ST6, HS6ST1, HSD11B1,
HSD11B2, HSDL1, HTR1B, HTR3C, HTR6, HTRA1, HUNK, HVCN1, HYAL6P, IAPP, ICA1, ICAM1, ICAM5, IFNL1, IGDCC3, IGDCC4, IGFBP2, IGFBP3, IGFBP7, IGFBPL1, IGFL1, IGFL2, IGFL3, IGLL5, IGSF10,
IGSF3, IGSF5, IHH, IKZF2, IL10, IL10RA, IL12B, IL17C, IL17D, IL17RD, IL1R2, IL1RAPL1, IL1RAPL2, IL2, IL20, IL21R, IL23R, IL2RG, IL37, IL3RA, IL6R, INA, INHBB, INPP5J, INS,
INS-IGF2, INSL5, INSRR, INSYN2A, INSYN2B, INTS4P1, INTS4P2, IQCB1, IQCH, IQSEC1, IQSEC3, IQUB, IRF1, IRGM, IRX1, IRX6, ISCA2, ISLR2, ISM2, ITGA1, ITGA4, ITGA6, ITGA7, ITGB3, ITGB4,
ITGB8, ITM2A, ITPR2, JCAD, JPH3, JPH4, KANK4, KANSL1L, KAT2B, KBTBD12, KCNA7, KCND2, KCNE3, KCNE4, KCNF1, KCNG1, KCNG4, KCNH2, KCNH3, KCNH4, KCNH8, KCNIP3, KCNIP4, KCNJ12, KCNJ3,
KCNJ4, KCNJ8, KCNK15, KCNK4, KCNK6, KCNMA1, KCNMB2, KCNMB4, KCNN1, KCNN3, KCNQ1, KCNQ5, KCNS2, KCNS3, KCNT2, KCNV1, KDM5B, KDM7A, KHDRBS2, KHDRBS3, KIAA0513, KIAA1217, KIAA1549, KIAA1755, KIF19,
KIF21B, KIF2B, KIF5A, KIF7, KIFAP3, KIRREL2, KIRREL3, KITLG, KLF1, KLF14, KLHL20, KLHL23, KLHL35, KLRD1, KLRF1, KLRG2, KRAS, KREMEN1, KRT19, KRT32, KRT33B, KRT38, KRT39, KRT40, KRT6B,
KRT73, KRT75, KRT76, KRT77, KRTAP1-5, KRTAP10-1, KRTAP10-10, KRTAP10-12, KRTAP10-3, KRTAP10-4, KRTAP10-7, KRTAP12-2, KRTAP12-3, KRTAP12-4, KRTAP16-1, KRTAP2-1, KRTAP2-2, KRTAP3-2, KRTAP3-3, KRTAP4-1, KRTAP4-4, KRTAP5-10, KRTAP5-2, KRTAP5-3, KRTAP5-4,
KRTAP5-5, KRTAP5-7, KRTAP9-1, KRTAP9-2, KRTAP9-3, KRTAP9-8, KRTAP9-9, KSR2, L3MBTL1, L3MBTL2, LAMA4, LAMC3, LAMP2, LAMP3, LAMP5, LANCL3, LARGE2, LAX1, LBX1, LBX1-AS1, LCN1, LCN10, LDLRAD3, LDLRAD4, LEMD1,
LEP, LGALS3, LGI1, LGI2, LGI3, LGI4, LGMN, LGR6, LHFPL1, LHFPL3, LHFPL4, LHFPL5, LHX4, LHX9, LILRA1, LIMA1, LIMCH1, LIN7A, LINC00052, LINC00092, LINC00229, LINC00265, LINC00273, LINC00326, LINC00327,
LINC00475, LINC00511, LINC00526, LINC00588, LINC00596, LINC00615, LINC01549, LINC01550, LINC01558, LINC02693, LINC02908, LINC02909, LINC03147, LINGO3, LINGO4, LIPG, LIPK, LIPN, LIX1L, LKAAEAR1, LMF1, LMNTD1, LMOD1, LMOD2, LMTK3,
LOC100126784, LOC100128292, LOC100128682, LOC100128811, LOC100128977, LOC100129213, LOC100129269, LOC100129361, LOC100129662, LOC100130148, LOC100130581, LOC100131176, LOC100131257, LOC100131320, LOC100132215, LOC100132396, LOC100132526, LOC100133308, LOC100134229, LOC100144602, LOC100190938, LOC100192378, LOC100271832, LOC100286793, LOC100287792,
LOC100288079, LOC100288524, LOC100289211, LOC100294362, LOC100499227, LOC100505478, LOC100505483, LOC100505678, LOC100505746, LOC100505933, LOC100506013, LOC100506068, LOC100506085, LOC100506195, LOC100506368, LOC100506394, LOC100506428, LOC100506451, LOC100506474, LOC100506585, LOC100506810, LOC100506844, LOC100507055, LOC100507218, LOC100507387,
LOC100507423, LOC100507470, LOC100507632, LOC100631378, LOC100652791, LOC120824, LOC143666, LOC144481, LOC145216, LOC145663, LOC146336, LOC148709, LOC149773, LOC149950, LOC150185, LOC151174, LOC151300, LOC152225, LOC154872, LOC253573, LOC253962, LOC255130, LOC257358, LOC283089, LOC283392,
LOC283710, LOC283731, LOC283738, LOC283761, LOC285084, LOC285548, LOC285768, LOC285972, LOC286186, LOC338651, LOC338963, LOC339290, LOC339529, LOC339685, LOC388630, LOC388692, LOC389023, LOC389033, LOC389043, LOC389634, LOC389676, LOC392196, LOC400236, LOC400238, LOC400685,
LOC400958, LOC401010, LOC401022, LOC401074, LOC401324, LOC402160, LOC407835, LOC415056, LOC439949, LOC440117, LOC440563, LOC440896, LOC442421, LOC554201, LOC554223, LOC574538, LOC619207, LOC641515, LOC643037, LOC643201, LOC643387, LOC643486, LOC645166, LOC646214, LOC646278,
LOC646627, LOC649330, LOC653486, LOC654342, LOC727677, LOC728716, LOC728724, LOC729041, LOC729080, LOC729176, LOC729966, LOC80054, LOC91149, LONRF2, LONRF3, LOX, LPAR1, LPAR4, LRFN3, LRFN5, LRIG1, LRMDA, LRP1, LRP3, LRP4,
LRPAP1, LRRC10, LRRC10B, LRRC2, LRRC3, LRRC32, LRRC4B, LRRC7, LRRC71, LRRC73, LRRC74A, LRRCC1, LRRD1, LRRFIP1, LRRN4, LRRTM1, LUZP2, LY75, LY75-CD302, LY9, LYN, LYPD5, LYRM9, LYSMD2, LYVE1,
LYZ, MACF1, MACROD2, MAD2L2, MAFA, MAGEA11, MAGEA12, MAGEB4, MAGEE1, MAGEE2, MAGEH1, MAGEL2, MAGI2, MAGI2-AS3, MAJIN, MAK, MAL2, MAMLD1, MAN2B2, MANBA, MAOA, MAP2, MAP3K1, MAP3K4, MAP7D3,
MAPK11, MAPKAPK2, MAPKAPK3, MAPRE2, MAPRE3, MAPT, MARCHF1, MARCHF3, MARCHF9, MARK3, MARK4, MARVELD2, MARVELD3, MAT1A, MATCAP1, MATK, MATN3, MCAM, MCEMP1, MCF2L, MCF2L-AS1, MCF2L2, MCHR1, MCOLN2, MCOLN3,
MCTP2, MDGA2, MED21, MED30, MEOX2, MEP1A, MEP1B, MERTK, METRNL, METTL21C, MFAP5, MFSD2A, MFSD6, MGAT3, MGAT4A, MGC12916, MGC27382, MIA3, MIAT, MIP, MIR1-1, MIR1181, MIR124-2, MIR1253, MIR1283-1,
MIR1305, MIR132, MIR1324, MIR146B, MIR152, MIR190B, MIR1912, MIR1915, MIR1915HG, MIR196A2, MIR203A, MIR203B, MIR2052, MIR2054, MIR2110, MIR2113, MIR212, MIR2392, MIR3117, MIR3123, MIR3125, MIR3131, MIR3132, MIR3138, MIR3141,
MIR3142, MIR3146, MIR3151, MIR3152, MIR3156-1, MIR3173, MIR3182, MIR3184, MIR3197, MIR3621, MIR3660, MIR3910-1, MIR3910-2, MIR3976, MIR4251, MIR4255, MIR4260, MIR4262, MIR4265, MIR4266, MIR4268, MIR4270, MIR4272, MIR4273, MIR4277,
MIR4278, MIR4279, MIR4281, MIR4290, MIR4291, MIR4294, MIR4297, MIR4298, MIR4299, MIR4302, MIR4330, MIR4417, MIR4454, MIR4457, MIR4460, MIR4488, MIR4491, MIR4508, MIR4518, MIR4526, MIR4536-1, MIR4632, MIR4713, MIR4736, MIR4787,
MIR4790, MIR504, MIR516A2, MIR517B, MIR519A2, MIR520A, MIR520D, MIR521-2, MIR548A2, MIR548W, MIR577, MIR578, MIR595, MIR609, MIR618, MIR663A, MIR663B, MIR7-3, MIR7-3HG, MIR764, MIR9-2HG, MIR9-3, MITF, MIXL1, MLF1,
MLLT10P1, MLLT3, MLLT6, MMD2, MMGT1, MMP1, MMP10, MMP12, MMP16, MMP2, MMP27, MMP28, MMS19, MNAT1, MOGAT1, MOXD1, MPEG1, MPP2, MPZ, MPZL3, MRAP2, MRGPRD, MRPL11, MRPL39, MRPS5,
MS4A3, MS4A5, MSI1, MSI2, MSLNL, MST1P2, MSX2P1, MT1A, MT1B, MT1F, MT1JP, MT3, MT4, MTIF3, MTLN, MTMR6, MTMR8, MTSS1, MTURN, MYB, MYBPC2, MYCL, MYH11, MYL4, MYLK4,
MYMK, MYO5A, MYO7B, MYO9A, MYOC, MYOCD, MYOZ1, MYT1, MYZAP, N4BP3, NAALAD2, NABP1, NACAD, NANOG, NANOS2, NAP1L2, NAP1L3, NAT16, NAT8, NATD1, NAV1, NAV3, NBPF1, NBPF10, NCAM2,
NCAN, NCCRP1, NCKAP5, NDFIP2, NDRG4, NDST3, NDST4, NDUFB4, NEDD1, NEFH, NEGR1, NELL1, NELL2, NES, NETO1, NEURL1B, NEUROD2, NEXMIF, NFAM1, NFATC1, NFATC2, NFATC4, NFE2, NFIL3, NFKBIB,
NFKBID, NGB, NGF, NHSL2, NID1, NID2, NIM1K, NIN, NIPAL4, NKAIN1, NKAIN3, NKAIN4, NKAPL, NKD1, NKG7, NKX1-2, NKX3-1, NKX6-3, NLGN1, NLGN4X, NLRP13, NLRP9, NMNAT2, NMUR1, NOBOX,
NODAL, NOL4, NOS1, NOTO, NOTUM, NOVA1, NOVA2, NPAS1, NPC2, NPFFR1, NPFFR2, NPHP3-ACAD11, NPHS1, NPPB, NPPC, NPR1, NPTXR, NR1D2, NR1I3, NR2E1, NR2F1, NR2F1-AS1, NR4A2, NR6A1, NRG2,
NRG3, NRGN, NRIP3, NRXN1, NSFL1C, NSG1, NT5C1A, NTMT2, NTNG1, NTNG2, NTS, NTSR1, NUDT10, NUDT11, NUP210P1, NUTM1, NXF3, NXF4, NXN, NXPH3, NXPH4, NYNRIN, OASL, OAT, OCLN,
ODAPH, OGDH, OLAH, OLFM2, OLFM3, OLFML2B, OLR1, OPCML, OPRD1, OR10G7, OR10J5, OR10T2, OR10V2P, OR13C2, OR13C5, OR13C9, OR13F1, OR14I1, OR1B1, OR1F1, OR1F2P, OR1I1, OR1J2, OR1J4, OR1L1,
OR1L3, OR1L6, OR1L8, OR1N1, OR1N2, OR1Q1, OR1S1, OR1S2, OR2A14, OR2A25, OR2A5, OR2AT4, OR2C1, OR2F2, OR2K2, OR3A1, OR3A3, OR4D11, OR4M2, OR4N4, OR4S1, OR4X1, OR4X2, OR51B2, OR51B6,
OR51G2, OR51T1, OR51V1, OR52B2, OR52E8, OR56A3, OR56B1, OR5A2, OR5B12, OR5B2, OR5B3, OR5H14, OR6B1, OR6C4, OR6C68, OR6C70, OR6K2, OR6M1, OR6N2, OR6Q1, OR6X1, OR7A17, OR7A5, OR7C1, OR7C2,
OR7E12P, OR7E37P, OR8B8, OR8D2, OR8D4, OR8J3, OR8U1, OR8U8, OR9Q1, OSBPL10, OSBPL1A, OSBPL3, OSBPL6, OTOA, OTOP1, OTOP2, OTOP3, OTULINL, OTX1, OVOL1, OVOL2, OXR1, P2RX4, P2RY13, P2RY8,
P4HA3, PABPC1L2B, PABPC4L, PADI2, PAIP2B, PAK6-AS1, PANX2, PAQR8, PARD3, PARM1, PARP1, PARP8, PARVG, PATE3, PAX1, PAX2, PAX3, PAX4, PAX5, PAX6, PAX7, PAX9, PBX1, PBX3, PCDH10,
PCDH17, PCDH18, PCDH19, PCDH20, PCDHA9, PCDHAC1, PCDHAC2, PCDHB1, PCDHB8, PCDHGA1, PCDHGA7, PCDHGB1, PCDHGB8P, PCDHGC3, PCDHGC4, PCDHGC5, PCLO, PCNAP1, PCP4L1, PCSK1, PCSK1N, PCSK4, PCSK5, PCSK9, PDE3A,
PDE4B, PDE8B, PDGFB, PDGFC, PDGFRA, PDGFRL, PDHA2, PDK1, PDLIM3, PDLIM7, PDP1, PDX1, PDZD4, PELI1, PELO, PENK, PERP, PGA5, PGGHG, PGRMC1, PHF2P1, PHGDH, PHOSPHO1, PHOSPHO2, PHOSPHO2-KLHL23,
PHOX2A, PHRF1, PIANP, PID1, PIGR, PIGZ, PIK3AP1, PIK3CD, PIK3CD-AS1, PIK3CG, PIK3R3, PITPNA, PITPNC1, PITPNM3, PITX2, PITX3, PKD1L3, PKD2, PKD2L1, PKHD1L1, PKIA, PKP2, PLA2G2D, PLA2G3, PLAC9,
PLCG2, PLCXD3, PLD5, PLEC, PLEKHA4, PLEKHB1, PLEKHD1, PLEKHF2, PLEKHO1, PLG, PLK5, PLLP, PLPP4, PLPPR4, PLXDC1, PLXDC2, PLXNC1, PMCHL2, PMP22, PNCK, PNOC, PNPLA5, PODXL, PODXL2, POLM,
POM121L2, POMC, POP4, POT1, POTEH, PPARA, PPDPFL, PPFIA1, PPFIA2, PPFIA3, PPFIA4, PPIAL4G, PPM1J, PPM1K, PPP1R13B, PPP1R16B, PPP1R2, PPP1R2B, PPP1R36, PPP1R3B, PPP2R5C, PPY2P, PRB1, PRB2, PRB4,
PRDM12, PRDM14, PRDM7, PRELID3A, PRG2, PRH1-PRR4, PRINS, PRKAG2, PRKAR2B, PRKCE, PRKCG, PRKCH, PRKCQ, PRMT2, PRMT2IP, PRMT6, PRMT8, PRND, PRNT, PRODH2, PROK1, PROP1, PRR16, PRR29, PRR30,
PRR35, PRR5, PRRG4, PRSS16, PRSS22, PRSS3, PRSS37, PRSS46P, PSMD11, PSMD3, PSMG4, PTGFR, PTGS1, PTGS2, PTH, PTH2, PTK7, PTN, PTPN21, PTPRB, PTPRD, PTPRG, PTPRM, PTPRN2, PTPRR,
PTPRT, PTPRU, PWWP2A, PWWP3B, PYDC1, PYHIN1, QRFPR, QSOX2, RAB11FIP4, RAB20, RAB21, RAB29, RAB33A, RAB36, RAB39A, RAB3B, RAB3GAP2, RAB3IL1, RAB3IP, RAB40A, RAB40B, RAB6C, RAB6D, RABGAP1L, RAD21L1,
RAD51D, RAD51L3-RFFL, RADIL, RALB, RALGPS1, RALGPS2, RALYL, RAMP2, RAMP3, RAP1GAP, RAPGEF4, RARRES2, RASAL1, RASD2, RASEF, RASGRF2, RASGRP1, RASGRP2, RASGRP4, RASIP1, RASL10A, RASL11B, RASL12, RASSF10, RASSF5,
RASSF8, RBM20, RBMY1A3P, RBP4, RBP7, RDH13, RDH8, REEP1, REEP5, REEP6, REM1, REN, REST, RET, RETN, RETREG1, RFPL1, RFPL1S, RFPL2, RFPL3, RFPL4A, RFPL4B, RFX6, RGCC, RGL1,
RGS2, RGS21, RGS7, RGS9, RGS9BP, RHAG, RHBDL3, RHCG, RHOBTB1, RHOBTB3, RIIAD1, RILPL2, RIMKLA, RIMS4, RIPK3, RIPK4, RIPOR2, RNASE10, RNASE2, RNASE2CP, RNF125, RNF126P1, RNF133, RNF144B, RNF152,
RNF157, RNF183, RNF222, RNF39, ROBO1, ROBO2, ROCK1P1, ROPN1B, ROPN1L, RPL31P11, RPLP1, RPRML, RPS6KA5, RPS6KA6, RPS7P5, RPSAP52, RRAD, RRAGD, RSPH1, RSPH4A, RSPO2, RTBDN, RTL5, RTL9, RTN2,
RTN4RL1, RTN4RL2, RTP5, RUNDC3A, RUNX1, RXFP1, RYR1, SACK1B, SAMD12, SAMD12-AS1, SAMD14, SART3, SBK1, SCD5, SCG2, SCGB1C1, SCGB3A1, SCGN, SCIMP, SCML1, SCML4, SCN1A, SCN1B, SCN2A, SCN2B,
SCN3A, SCN3B, SCN4B, SCN5A, SCN7A, SCN8A, SCN9A, SCNN1B, SCNN1G, SCPEP1, SCRT1, SCRT2, SCUBE2, SCUBE3, SDAD1, SDCBP, SDR16C5, SEC14L3, SEC14L5, SEL1L2, SELENOV, SEMA3F, SEMA4F, SEMA6C, SEMA6D,
SEMA7A, SEMG1, SENP8, SEPTIN3, SEPTIN4, SEPTIN8, SERHL2, SERPINA7, SERPINB12, SERPINB13, SERPINE2, SERPING1, SERTAD3, SESN3, SESTD1, SETBP1, SFRP1, SFRP5, SFTPA2, SGCG, SGK1, SGPL1, SGPP2, SH2D1B, SH2D7,
SH3GL3, SH3PXD2A, SHANK3, SHC3, SHC4, SHD, SHH, SHISA7, SHISA8, SHISAL2A, SHOX2, SHPRH, SHQ1, SHROOM2, SIDT1, SIGIRR, SIGLEC10, SIGLEC11, SIGLEC12, SIGLEC14, SIGLEC16, SIGLEC5, SIGLEC8, SINHCAF, SIRT2,
SIX1, SIX2, SKINT1L, SKOR1, SLC10A4, SLC10A6, SLC12A1, SLC12A6, SLC13A4, SLC15A1, SLC16A10, SLC16A11, SLC16A12, SLC16A14, SLC16A6, SLC17A1, SLC17A4, SLC1A1, SLC1A4, SLC1A6, SLC22A14, SLC22A24, SLC22A25, SLC25A18, SLC25A27,
SLC25A29, SLC25A52, SLC26A10P, SLC26A3, SLC26A9, SLC27A2, SLC27A3, SLC27A6, SLC29A2, SLC2A13, SLC2A4, SLC2A9, SLC30A2, SLC30A3, SLC35D3, SLC37A2, SLC38A11, SLC38A2, SLC40A1, SLC43A1, SLC43A2, SLC45A3, SLC45A4, SLC4A11, SLC4A3,
SLC4A4, SLC4A5, SLC5A4, SLC6A12, SLC6A18, SLC6A3, SLC6A7, SLC7A13, SLC8B1, SLC9A5, SLC9A9, SLC9C2, SLCO1A2, SLCO2A1, SLCO2B1, SLCO4A1, SLCO4C1, SLCO5A1, SLED1, SLFN14, SLIT1, SLIT2-IT1, SLITRK2, SLN, SMARCA1,
SMIM20, SMO, SMOC1, SMPX, SNAI3, SNAR-B1, SNAR-B2, SNAR-F, SNCB, SNORA11C, SNORA13, SNORA35, SNTA1, SNX12, SNX16, SNX19, SNX20, SNX22, SNX30, SNX32, SOCS1, SORBS1, SORBS2, SORCS1, SORCS2,
SORT1, SOSTDC1, SOWAHA, SOX8, SP6, SP7, SP9, SPAG6, SPANXN5, SPARCL1, SPATA16, SPATA18, SPATA19, SPATA22, SPATA31F2P, SPATA42, SPATA6L, SPATA9, SPATS1, SPHK1, SPHKAP, SPIC, SPINK1, SPINK2, SPINK7,
SPINK8, SPINT1, SPNS2, SPOCK1, SPOCK3, SPON1, SPPL2C, SPTB, SPTBN4, SPTLC2, SPX, SPZ1, SQLE, SRCIN1, SRD5A2, SSBP2, SSTR2, SSTR5, SSUH2, SSX7, ST3GAL6, ST6GALNAC2, ST8SIA1, ST8SIA2, ST8SIA3,
ST8SIA4, ST8SIA5, ST8SIA6, STAC2, STAP1, STARD4, STAT5A, STAU2, STC1, STEAP4, STK17A, STK17B, STK3, STK32A, STMN3, STOX1, STOX2, STRIP2, STX11, STXBP1, STXBP6, SUCLG1, SULF2, SULT2A1, SULT6B1,
SUSD5, SVEP1, SVOP, SVOPL, SYCE3, SYCN, SYMPK, SYN1, SYNDIG1L, SYNE1, SYNGR1, SYNM, SYNPO2, SYP, SYT11, SYT3, SYT4, SYT5, SYT7, SYTL2, SYTL4, TAAR1, TAAR2, TAC3, TACR3,
TAMALIN, TARS3, TAS2R42, TAT, TBC1D3, TBC1D31, TBC1D3F, TBC1D8B, TBR1, TBX10, TBXAS1, TBXT, TCAM1P, TCEAL2, TCEAL6, TCF15, TCF24, TCP10L3, TDRD9, TEAD3, TEF, TEKT3, TENM1, TENT5A, TESC,
TESK2, TEX2, TEX47, TFAMP1, TFAP2B, TFAP2E, TFCP2L1, TFEC, TG, TGFB3, TGM3, TGM5, THBS2, THEM5, THEMIS, THPO, THRA, THSD7A, THY1, TIGD3, TIMM10, TINCR, TJP2, TLCD3B, TLL1,
TLR7, TLX1, TLX1NB, TLX2, TM6SF1, TMC2, TMCC2, TMED9, TMEFF2, TMEM106C, TMEM121, TMEM121B, TMEM130, TMEM132D, TMEM145, TMEM150C, TMEM151A, TMEM151B, TMEM154, TMEM158, TMEM171, TMEM181, TMEM196, TMEM198, TMEM213,
TMEM221, TMEM232, TMEM235, TMEM255B, TMEM26, TMEM45B, TMEM50B, TMEM52B, TMEM61, TMEM9, TMOD2, TMPRSS11BNL, TMPRSS13, TMPRSS6, TMSB15A, TMSB15B, TMSB4Y, TMTC2, TNFAIP3, TNFAIP6, TNFRSF11A, TNFRSF11B, TNFRSF13C, TNFRSF17, TNFRSF1B,
TNFRSF8, TNFSF4, TNFSF9, TNIK, TNK1, TNMD, TNNI1, TNNT1, TNP2, TOB2P1, TOM1L1, TOR2A, TP53INP2, TP73, TPD52L1, TPD52L3, TPM3, TPTEP1, TRAF6, TRANK1, TRARG1, TREM1, TREML3P, TRHDE, TRIM21,
TRIM36, TRIM42, TRIM43, TRIM62, TRIM64B, TRIM71, TRO, TRPA1, TRPC6, TRPM2, TRPM4, TSPAN2, TSPAN33, TSPAN5, TSPAN7, TSPAN8, TSPEAR, TSPEAR-AS1, TTBK1, TTC39A, TTC39B, TTC7B, TTC9, TTC9B, TTLL6,
TTLL7, TTLL9, TTR, TTTY10, TTTY11, TTTY15, TTTY16, TTTY19, TUBA4A, TUBA4B, TUBA8, TUBB2B, TXLNB, TXNIP, UBE2Q2, UBE2U, UBE2W, UBL4B, UBTD1, UGP2, UMODL1, UNC13A, UNC13B, UNC45B, UNC5C,
UNC5D, UPK1A, UPK3A, URAD, USH1G, USP17L2, USP17L6P, USP2, USP50, USP6, USP6NL, USP9Y, UTF1, UTP25, VANGL2, VASH2, VENTX, VIPR2, VLDLR, VN1R10P, VSIG8, VSTM1, VSX1, VSX2, VTCN1,
VWA5B2, VWC2L, VWCE, VWDE, WAS, WASH2P, WBP11P1, WDR11, WDR17, WDR36, WDR86, WDR91, WFDC1, WFDC10A, WFDC11, WFDC6, WFDC8, WFDC9, WIPI1, WNK2, WNT10A, WNT10B, WNT11, WNT3, WNT3A,
WNT4, WNT5B, WNT6, WNT7A, WNT9A, WNT9B, WWOX, XAGE3, XCL1, XG, XGY2, XKR3, XKR5, XKR7, XKRX, XPNPEP2, XYLT1, YBX2, YIF1B, YPEL1, YPEL4, ZBBX, ZBTB32, ZBTB34, ZBTB7C,
ZBTB8B, ZC3H12B, ZC4H2, ZCCHC12, ZCCHC24, ZDHHC15, ZDHHC2, ZDHHC23, ZEB2, ZEB2-AS1, ZFAND6, ZFHX2, ZFHX4, ZFP92, ZFPM2, ZFR, ZFR2, ZFYVE28, ZIC5, ZMAT4, ZMYND15, ZNF169, ZNF180, ZNF204P, ZNF222,
ZNF223, ZNF232, ZNF295-AS1, ZNF324B, ZNF365, ZNF385D, ZNF391, ZNF396, ZNF420, ZNF45, ZNF473CR, ZNF503-AS1, ZNF516, ZNF518B, ZNF571, ZNF585A, ZNF608, ZNF624, ZNF638, ZNF641, ZNF648, ZNF7, ZNF703, ZNF704, ZNF705G,
ZNF780B, ZNF793, ZNF80, ZNF804A, ZNF853, ZNF860, ZNF883, ZNG1C, ZNG1E, ZSCAN12P1, ZSCAN2, ZSCAN23, ZSCAN5A, ZSCAN5B, ZSWIM5

Gene list: H3K27me3 A549 hg19
